inositol-4,5-bisphosphate 5-phosphatase activity
Candida albicans SC5314, Gene Ontology annotations

Catalysis of the reaction: 1D-myo-inositol 4,5-bisphosphate + H2O = 1D-myo-inositol 4-phosphate + phosphate.

Identifier: GO:0030487
Parent terms: is a inositol bisphosphate phosphatase activity
Aspect: molecular function
Evidence codes: IEA electronic annotation

Genes annotated directly (1):
- INP52: enables, IEA
